Organism: Canis lupus familiaris
Source: Gene Ontology annotations
Aspect: biological process
Evidence codes: IEA electronic annotation

Genes annotated directly (3):
- DRD2 (dopamine receptor D2): involved in, IEA
- DRD4 (dopamine receptor D4): involved in, IEA
- DRD3 (dopamine receptor D3): involved in, IEA

GO term: negative regulation of cytosolic calcium ion concentration
Any process that decreases the concentration of calcium ions in the cytosol.
Identifier: GO:0051481
Synonyms: cytosolic calcium ion concentration reduction; reduction of calcium ion concentration in cytosol; reduction of cytosolic calcium ion concentration
Parent terms: is a regulation of biological quality
